Organism: Homo sapiens
Source: Probes & Drugs

Targets (19):
- CA1 (carbonic anhydrase 1): biochemical pActivity 5.08
- MTCA1: biochemical pActivity 5.76
- CA7 (carbonic anhydrase 7): biochemical pActivity 6.68
- CA5A (carbonic anhydrase 5A): biochemical pActivity 5.38
- CA4 (carbonic anhydrase 4): biochemical pActivity 6.61
- CA14 (carbonic anhydrase 14): biochemical pActivity 6.24
- 1272966: biochemical pActivity 6.12
- CA15: biochemical pActivity 6.12
- MTCA2: biochemical pActivity 4.49
- CA: biochemical pActivity 6.53; cellular pActivity 6.53
- CAN2: biochemical pActivity 6.52
- CA9 (carbonic anhydrase 9): biochemical pActivity 7.41
- CYNT: biochemical pActivity 7.35
- CA6 (carbonic anhydrase 6): biochemical pActivity 6.22
- CA3 (carbonic anhydrase 3): biochemical pActivity 5.01
- CA5B (carbonic anhydrase 5B): biochemical pActivity 5.21
- CA12 (carbonic anhydrase 12): biochemical pActivity 7.36
- NCE103: biochemical pActivity 6.06
- CA2 (carbonic anhydrase 2): biochemical pActivity 7.12

Compound: Chloraminophenamide
